Rhino-deadlock-cutoff complex (RDC)
Drosophila melanogaster, FlyBase gene groups

Identifier: FBgg0001774

Members (3):
- cuff (cutoff)
- del (deadlock)
- rhi (rhino)
